Gene group: 7BS protein histidine methyltransferases
Species: Homo sapiens
Database: HGNC gene groups
Identifier: HGNC group 3367
Parent terms: subgroup of 7BS protein methyltransferases

Members (3):
- CARNMT1 (carnosine N-methyltransferase 1)
- METTL18 (methyltransferase 18, RPL3 N3(tau)-histidine)
- METTL9 (methyltransferase 9, His-X-His N1(pi)-histidine)
